# mRNA 3'-UTR AU-rich region binding

Organism: Pseudomonas aeruginosa PAO1
Source: Gene Ontology annotations
Aspect: molecular function
Evidence codes: IBA biological aspect of ancestor

Binding to a region containing frequent adenine and uridine bases within the 3' untranslated region of a mRNA molecule or in pre-mRNA intron. The ARE-binding element consensus is UUAUUUAUU. ARE-binding proteins control the stability and/or translation of mRNAs.

Genes annotated directly (2):
- PA2680 (quinone oxidoreductase): enables, IBA
- qor (oxygen-dependent quinone oxidoreductase): enables, IBA

Identifier: GO:0035925
Synonyms: adenylate/uridylate-rich element binding; mRNA 3'-UTR adenylate/uridylate-rich element binding
Parent terms: is a mRNA 3'-UTR binding
